platelet degranulation
Rattus norvegicus, Gene Ontology annotations

The regulated exocytosis of secretory granules containing preformed mediators such as histamine and serotonin by a platelet.

Identifier: GO:0002576
Synonyms: platelet exocytosis
Parent terms: is a regulated exocytosis; is a establishment of localization in cell
Child terms with annotated genes: serotonin secretion by platelet (3); protein secretion by platelet (1)
Aspect: biological process
Evidence codes: IEA electronic annotation; ISO sequence orthology; ISS sequence or structural similarity

Genes annotated directly (4):
- Lyn (LYN proto-oncogene, Src family tyrosine kinase): involved in, ISS; ISO
- Plek (pleckstrin): involved in, IEA; ISO
- Stxbp1 (syntaxin binding protein 1): involved in, IEA; ISO
- Tph1 (tryptophan hydroxylase 1): involved in, ISS; ISO

Further genes annotated to more specific terms (3):
Fcer1g P2rx1 Syk
